Organism: Homo sapiens
Source: Probes & Drugs

Targets (10):
- CYP3A4 (cytochrome P450 family 3 subfamily A member 4): biochemical pActivity 5.02
- CYP2E1 (cytochrome P450 family 2 subfamily E member 1): biochemical pActivity 4.03
- CYP2C19 (cytochrome P450 family 2 subfamily C member 19): biochemical pActivity 5.0
- HTR1A (5-hydroxytryptamine receptor 1A): cellular pActivity 4.93
- CYP2C9 (cytochrome P450 family 2 subfamily C member 9): biochemical pActivity 5.12
- CYP2C8 (cytochrome P450 family 2 subfamily C member 8): biochemical pActivity 5.66
- CYP2A6 (cytochrome P450 family 2 subfamily A member 6): biochemical pActivity 4.23
- CYP2D6 (cytochrome P450 family 2 subfamily D member 6 (gene/pseudogene)): biochemical pActivity 4.25
- CYP1A2 (cytochrome P450 family 1 subfamily A member 2): biochemical pActivity 4.56
- CYP2B6 (cytochrome P450 family 2 subfamily B member 6): biochemical pActivity 5.09

Compound: PD053776
